# PMC5364060-NIHMS808256-supplement-supp table1.xlsx-ST1b-G2M Pathways Up - Genes-Spermatogenesis

Organism: Homo sapiens
Source: Enrichr library Rummagene signatures
Set type: gene sets mined from supplementary tables of open-access papers
Resource: https://rummagene.com/

Labelled up (19):
- EZH2 (enhancer of zeste 2 polycomb repressive complex 2 subunit)
- PARP2 (poly(ADP-ribose) polymerase 2)
- BUB1 (BUB1 mitotic checkpoint serine/threonine kinase)
- CDKN3 (cyclin dependent kinase inhibitor 3)
- CCNB2 (cyclin B2)
- HSPA4L (heat shock protein family A (Hsp70) member 4 like)
- ZPBP (zona pellucida binding protein)
- MAP7 (microtubule associated protein 7)
- TTK (TTK protein kinase)
- PRKAR2A (protein kinase cAMP-dependent type II regulatory subunit alpha)
- COIL (coilin)
- NCAPH (non-SMC condensin I complex subunit H)
- ZC3H14 (zinc finger CCCH-type containing 14)
- AURKA (aurora kinase A)
- TOPBP1 (DNA topoisomerase II binding protein 1)
- TSN (translin)
- NEK2 (NIMA related kinase 2)
- STRBP (spermatid perinuclear RNA binding protein)
- KIF2C (kinesin family member 2C)

Study: PMC5364060
